Set: ZNF749 human tf ARCHS4 coexpression
Species: Homo sapiens
Database: Enrichr library ARCHS4 TFs Coexp
Set type: genes whose expression correlates most with the named gene across public RNA-seq samples
Resource: http://amp.pharm.mssm.edu/archs4

Genes (299):
AASDHPPT, AC004076.7, AC008280.1, AC024937.6, AC026348.1, AC096649.1, ACTL6A, ACVR2B, AGGF1P8, ALG3, ALKBH2, AMD1, ARMC6, ASB9P1, ATP5F1B, ATXN7L1, BOLA2, BRCA2, BRIX1, C15orf61, C1QBP, C5orf22, CA13, CA5BP1, CATSPERE,
CCDC124, CCN3, CCNC, CCT2, CCT6A, CCT7, CD320, CDC37L1, CDC6, CDK8, CEP20, CHIC2, CHST13, CIAO1, CLEC11A, CLNS1A, COMTD1, COPS8, CTC-398G3.1, CTC-429P9.4, CTPS2, CYP2F2P, DCLRE1C, DCUN1D5, DDX10,
DKC1, DNAJA3, DPEP3, DPH7, DUS2, DUSP23, DUT, EIF3F, EIF3I, EIF4EBP1, EIF6, EPHA6, EXOSC4, FADD, FAM174C, FAM27B, FAM86C1P, FANCF, FARSA, FRG1DP, FTLP5, FUBP1, GAD1, GALNT14, GART,
GCAT, GCNT2, GLRX2, GLRX3, GOLGA2P2Y, GPATCH4, GPN3, GRWD1, GTF3A, HACD1, HELQ, HMGN1, HNRNPH2, HSBP1, HSF2, HSPBP1, HTR2B, IFRD2, IGLV8-61, IMP3, IMPDH2, IPO4, ISCA2, KB-226F1.4, KLF1,
KPNA1, KRT8P31, KRT8P33, KTI12, LAGE3, LLNLR-285B5.1, LMBR1, LRR1, LRRC37A13P, LSM4, MAF1, MAGOH, MAP2K6, MARS2, MCM2, MCM3, MCM4, MCMBP, ME3, MIS18A, MLST8, MND1, MRM2, MRPL12, MRPL16,
MRPL3, MRPL37, MRPL42, MRPL57, MRPL9, MRPS12, MRPS26, MRPS34, MRTO4, MSH6, MTND1P8, NARS2, NCBP2AS2, NDUFS3, NDUFS8, NHP2, NLE1, NME1, NME4, NOC4L, NOLC1, NUDC, NUDT11, NUDT8, NUFIP1,
NUFIP1P1, NUP93, NXT1, PAICS, PAICSP4, PAPOLG, PARP16, PCNPP3, PELO, PET117, PEX11G, PEX39, PLCD1, PMS2, PMS2P1, PNMT, POLD1, POLD2, POLE3, POLR1F, POLR2E, POM121L4P, POP7, POT1, POU5F2,
PPIA, PRAMENP, PRMT1, PRMT5, PRPF31, PSMA2, PSMB1, PSMG1, PSPC1, PSPHP1, PTTG3P, RAB5CP1, RAD51B, RAE1, RAN, RANBP1, RANGRF, REX1BD, RFC1, RINT1, RLN2, RMI2, RO60, RP1-203P18.1, RP11-104G3.7,
RP11-123K3.4, RP11-1281K21.1, RP11-188C12.2, RP11-228M15.1, RP11-231P20.5, RP11-29H23.7, RP11-384B12.2, RP11-384B12.3, RP11-453E17.3, RP11-477E3.2, RP11-576C12.1, RP11-598P20.3, RP11-613C6.4, RP11-627K11.3, RP11-673D15.8, RP11-80H5.5, RP3-391O22.1, RP3-461F17.3, RP4-809F18.1, RP5-1073F15.1, RPL3, RPL5, RPL8, RPP25, RRP1,
RRP7A, RRP9, RUVBL1, RUVBL2, SCAND1, SDHAF3, SEPTIN14P2, SERP1, SERPINH1P1, SETP8, SHQ1, SIVA1, SKIC8, SLBP, SLC29A1, SLC39A3, SLC8A3, SLX1A, SMC5, SMIM10, SNRNP40, SNRPB, SNRPC, SNRPGP14, SNU13,
SRSF1, SRSF2, SRSF7, SSBP2, STAG3L4, TAF4B, TARS1, TAS2R43, TCP1, TDP1, THAP7, THOC3, TIMM10, TIMM23, TMEM147, TMEM167A, TMEM217, TMX2, TOPBP1, TPTE2P3, TRAPPC5, TRMT10C, TSN, TSR1, TUFM,
TUSC2, UCHL3, UNG, UTP25, VBP1, WDR18, WDR43, WRAP53, XRCC6, XTBD1, YIF1B, YOD1, ZBTB45, ZBTB5, ZFYVE19, ZNF551, ZNF593, ZNF606, ZNF714, ZNF721, ZNF730, ZNF770, ZNF83, ZNHIT2
